2-acylglycerol O-acyltransferase 2 (MOGAT2)
Therapeutic Target Database, clinical trial target

Gene: MOGAT2
Synonyms: Acyl-CoA:monoacylglycerol acyltransferase 2; MGAT2; hMGAT2; Diacylglycerol O-acyltransferase candidate 5; hDC5; Diacylglycerol acyltransferase 2-like protein 5; Monoacylglycerol O-acyltransferase 2
EC number: EC 2.3.1.22
Function: Catalyzes the formation of diacylglycerol from 2-monoacylglycerol and fatty acyl-CoA. Has a preference toward monoacylglycerols containing unsaturated fatty acids in an order of C18:3 > C18:2 > C18:1 > C18:0. Plays a central role in absorption of dietary fat in the small intestine by catalyzing the resynthesis of triacylglycerol in enterocytes. May play a role in diet-induced obesity. Also able to use 1-monoalkylglycerol (1-MAkG) as an acyl acceptor for the synthesis of monoalkyl-monoacylglycerol (MAMAG) (PubMed:28420705). {ECO:0000269|PubMed:12621063, ECO:0000269|PubMed:27184406, ECO:0000269|PubMed:28420705}.

Drugs by highest clinical status
Phase 1: S-309309
